# PD170075

Organism: Homo sapiens
Source: Probes & Drugs

Targets (8):
- CDK7 (cyclin dependent kinase 7): biochemical pActivity 6.34
- CDK13 (cyclin dependent kinase 13): covalent
- CCNH (cyclin H): biochemical pActivity 6.34
- CCNA1 (cyclin A1): cellular pActivity 7.97
- CDK9 (cyclin dependent kinase 9): biochemical pActivity 8.5
- CCNT1 (cyclin T1): biochemical pActivity 8.5
- MNAT1 (MNAT1 component of CDK activating kinase): biochemical pActivity 6.34
- CDK2 (cyclin dependent kinase 2): biochemical pActivity 7.97
